Disease: localized scleroderma
Species: Xenopus tropicalis
Database: Alliance of Genome Resources disease annotations
Description: A term used to describe a variety of localized asymmetrical SKIN thickening that is similar to those of SYSTEMIC SCLERODERMA but without the disease features in the multiple internal organs and BLOOD VESSELS. Lesions may be characterized as patches or plaques (morphea), bands (linear), or nodules.
Identifier: DOID:8472
Synonyms: circumscribed or localised scleroderma; circumscribed or localized scleroderma; Circumscribed Scleroderma; Frontal Linear Scleroderma en Coup de Sabre; Linear Scleroderma; localised morphea
Parent terms: is a skin disease; is a scleroderma
Child terms with annotated genes: disabling pansclerotic morphea (1)
Evidence codes: IEA electronic annotation

Associated genes (5):
- hgf (hepatocyte growth factor): implicated via orthology, IEA based on HGF (Hsa)
- LOC100494743 (intercellular adhesion molecule 5): marker via orthology, IEA based on ICAM1 (Hsa)
- LOC100494903 (intercellular adhesion molecule 5): marker via orthology, IEA based on ICAM1 (Hsa)
- mmp1 (matrix metallopeptidase 1): implicated via orthology, IEA based on MMP1 (Hsa)
- tgfb1 (transforming growth factor beta 1): marker via orthology, IEA based on TGFB1 (Hsa)

Further genes annotated to more specific terms (1):
- stat4 (signal transducer and activator of transcription 4)
